microRNA set: metanephric capsule development (GO:0072213)
Species: Mus musculus
Database: miEAA, GO Annotations indirect mature

microRNAs (1):
- mmu-miR-471-5p
